# L-alanine catabolic process

Organism: Saccharomyces cerevisiae S288C
Source: Gene Ontology annotations
Aspect: biological process
Evidence codes: IEA electronic annotation; IMP mutant phenotype; RCA reviewed computational analysis

The chemical reactions and pathways resulting in the breakdown of L-alanine.

Genes annotated directly (1):
- ALT1 (alanine transaminase ALT1): involved in, IMP PMID:19396236; IEA; RCA

Identifier: GO:0042853
Synonyms: L-alanine breakdown; L-alanine catabolism; L-alanine degradation
Parent terms: is a amino acid catabolic process; is a proteinogenic amino acid catabolic process
